# ureteral disease

Organism: Homo sapiens
Source: DISEASES (Jensen lab), knowledge channel; confidence from 1 to 5

A urinary system disease that is located in the ureter.

Genes annotated directly (2):
- SLC3A1 (solute carrier family 3 member 1): confidence 5, MedlinePlus | confidence 4, UniProtKB-KW
- SLC7A9 (solute carrier family 7 member 9): confidence 5, MedlinePlus | confidence 4, UniProtKB-KW

Further genes annotated to more specific terms (17):
EYA1 FREM1 BMP4 SALL1 FRAS1 GRIP1 SIX1 WNT4 SIX5 TBX18 SOX17 FREM2 PAX2 HNF1B SIX2 GREB1L DSTYK

Identifier: DOID:1426
Synonyms: ureteral diseases; ureteral disorder
Parent terms: is a urinary system disease
Child terms with annotated genes: cystinuria (2); vesicoureteral reflux (17)
